Organism: Mus musculus
Source: MSigDB 2026.2.Mm, Mammalian Phenotype Ontology

Members (8):
- Chst4 (carbohydrate sulfotransferase 4)
- Fut7 (fucosyltransferase 7)
- Lta (lymphotoxin A)
- Pbx1 (pre B cell leukemia homeobox 1)
- Slc35c1 (solute carrier family 35, member C1)
- Tnf (tumor necrosis factor)
- Tnfrsf13b (tumor necrosis factor receptor superfamily, member 13b)
- Zc3h12c (zinc finger CCCH type containing 12C)

Gene set: MP_ABNORMAL_LYMPH_NODE_PRIMARY_FOLLICLE_MORPHOLOGY
any structural anomaly of an unstimulated network of follicular dendritic cells and small resting B cells in the lymph node cortex
Exact source: MP:0002345
